Organism: Sus scrofa
Source: Gene Ontology annotations
Aspect: cellular component
Evidence codes: IBA biological aspect of ancestor; IEA electronic annotation

Genes annotated directly (3):
- EIF3A: part of, IBA; IEA
- EIF3F: part of, IBA; IEA
- EIF3I: part of, IBA

Genes annotated directly: part of, IEA (4):
EIF3D, EIF3H, EIF3C, EIF3M

GO term: eukaryotic translation initiation factor 3 complex, eIF3m
An eukaryotic translation initiation factor 3 complex that contains the PCI-domain protein eIF3m.
Identifier: GO:0071541
Synonyms: eIF3m-containing eukaryotic translation initiation factor 3 complex
Parent terms: is a eukaryotic translation initiation factor 3 complex
